Organism: Candida dubliniensis CD36
Source: Gene Ontology annotations
Aspect: molecular function
Evidence codes: IEA electronic annotation

Genes annotated directly (1):
- CHS8 (Chs8p): enables, IEA

GO term: chitin synthase activity
Catalysis of the reaction: UDP-N-acetyl-D-glucosamine + [->4)-N-acetyl-beta-D-glucosaminyl-(1-](n) = UDP + [->4)-N-acetyl-beta-D-glucosaminyl-(1-](n+1).
Identifier: GO:0004100
Parent terms: is a acetylglucosaminyltransferase activity
